microRNA set: cellular response to lipid hydroperoxide (GO:0071449)
Species: Mus musculus
Database: miEAA, GO Annotations indirect mature

microRNAs (1):
mmu-miR-136-5p
